# maternal mRNA clearance

Organism: Macaca mulatta
Source: Gene Ontology annotations
Aspect: biological process
Evidence codes: IEA electronic annotation

The chemical reactions and pathways resulting in the clearance of maternal mRNA transcripts from the zygote as part of the maternal-to-zygote transition in gene expression.

Genes annotated directly (1):
- LSM14B (LSM family member 14B): involved in, IEA

Identifier: GO:0141065
Synonyms: maternal mRNA degradation; maternal transcript clearance; maternal transcript degradation
Parent terms: is a mRNA catabolic process; part of maternal-to-zygotic transition of gene expression
